Organism: Homo sapiens
Source: Harmonizome dataset DepMap CRISPR Gene Dependency
Set type: cell line
Association: gene-cell line associations by sensitivity of cell line to gene knockdown
Measurement: relative cell proliferation

Genes (311):
RGL1, TMEM14A, SMLR1, NAV2, GOLGA5, TGFB1I1, LRCH1, TTC23L, EDEM3, AKR1B1, SEC23IP, NR5A2, SLC39A3, TM9SF3, CNTN3, SRL, RNASE1, ACOX2, IL1R2, USP3, PIK3C2B, TRPM1, PNPLA6, MAPT, ITGB3,
CRABP1, POMC, PRPS1L1, SRC, KIF24, ARHGEF18, BMP15, HCRTR1, DNAJC21, SLC39A9, SAXO5, SCRN2, KCNIP2, RHOJ, RPRM, PPP1R26, ZNF611, DRC5, SMARCC2, C22orf42, UBOX5, TMC2, IL18RAP, CARHSP1, TAS2R38,
RCVRN, KCNJ5, COL17A1, PAX8, MSLN, MAGI1, HSD17B2, MTHFSD, SKAP1, SURF4, COLGALT2, SASH1, SGCA, TFE3, ADGRE3, ZBTB9, DYM, CRB1, C2CD4A, LRRC15, ARHGEF10, TRERF1, ZFPM2, CCS, HPCAL4,
RABL3, TGM3, LOXL4, GOLT1A, LMOD3, SIM1, RAP1A, CHRNA6, FAM171A2, OR2V2, RHBDL2, PRM1, OR2L13, EFNA5, MYO1H, FAM13C, TEX22, TTC36, TAFA4, CCR3, RNFT2, ZNF281, LRRC31, FAM181A, MSRA,
SNX20, TNIP2, OR13D1, RASSF8, SNAP29, RIMS3, FAM107A, PRSS1, PGLYRP3, EPX, ITIH1, SMR3A, OR2G3, OR2K2, RYR2, RAB1A, TEX15, TEDDM1, SCN2A, PAPLN, CCL21, PRKCI, NAT14, COL9A1, HNF1B,
C1QC, SMC1B, PAPPA2, LYRM1, TMEM108, TRIM22, TRMT2B, GSG1L, TMSB15A, WFIKKN1, VAMP8, GCGR, FAM177B, SPATA31E1, GALNT8, KRTAP29-1, GARIN4, AOC1, C1orf21, USP30, OR2Y1, A3GALT2, ECT2L, PTPRG, EVC2,
ARVCF, ADAMTS17, VIP, RGS17, HACL1, CCDC15, PLA2G15, SRRM4, ZBED6, COL1A1, CEP164, STX8, MAN2A2, UGCG, HLA-DOA, ICA1, GALNT16, TMEM200A, TRPC5, NLRP2, BSDC1, SHANK1, GLRX2, POU4F2, NFASC,
FAAH2, ZFP42, NALCN, C6, SDC1, PFN3, GAB3, CHRDL1, PXK, SMPD3, TCHP, DOP1A, GALT, SEPTIN3, ZBED3, NTRK1, HOXD3, MTCH1, INKA2, SHLD1, C19orf25, FAM167B, KCNK17, OR2B2, ZNF496,
REG4, ARAP1, C6orf15, TMEM182, IL1RN, PRKCG, TAC1, ITK, LILRB3, PSKH2, PRSS57, ABCC3, CCNB1IP1, SPATA12, OR8S1, CLDN22, TBXT, RAB3B, ZNF280A, KCNIP3, FH, RAPGEF1, TRPV5, CATSPER4, CEACAM4,
CLSTN2, FREY1, LHX5, ABHD18, DERL1, FKTN, CAB39L, TRIO, ARPC5, OR2L5, PCDHB4, ERP29, DISP3, SIGLEC5, RARRES2, DRC9, SLC16A5, FHDC1, RNF170, FRMD1, NEURL2, OR52E8, ABCD3, TMEM8B, DMRTB1,
GRHPR, PTN, ZNF146, NEO1, KIAA0930, ANKFN1, NPAS1, ZNF749, UFC1, ZNF35, WDR38, LRCH2, SLC49A3, B4GALNT4, RETN, ZBTB49, RIT2, SLC22A7, GNGT2, FADS6, UTRN, CCL20, EPHA3, ZBTB44, CAMKV,
HMGN1, OTOA, ZSWIM8, IER3IP1, FRG2C, QRICH2, KLK14, IMPG1, PXN, SPATA31A7, UBLCP1, SAP30L, EFNB3, APOBEC4, SLC8A3, G6PD, CLEC3B, GPR37, OR10A3, RIPPLY3, YIPF5, LRP2, DNAAF1, ARHGAP5, ARHGAP23,
KRT71, PEX39, ARHGAP20, LDLRAD1, UBR7, IL11RA, PTPRJ, PATE1, CCSER2, TRAPPC13, SUCO

Gene list: SKRC31
cell line derived from kidney (Cancer Cell Line Encyclopedia)
Link: https://depmap.org/portal/cell_line/ACH-001194
